Organism: Homo sapiens
Source: Harmonizome dataset GeneRIF Biological Term Annotations
Set type: biological term
Association: gene-biological term associations from literature-supported statements describing functions of genes
Measurement: association by literature curation

Genes (354):
ABAT, ABCA1, ABCC1, ADIPOQ, AHCY, AHCYL1, AICDA, AIMP2, AKT1, ALB, ALDH2, ALDH7A1, ALKBH1, ALOX5, APEX1, APOA1, APOB, APOE, APOH, APP, AR, AREG, ARHGAP21, ASH1L, ASH2L,
ATAT1, ATM, ATXN3, AVPR2, BACE1, BAG6, BAZ2A, BCL2L10, BCL9, BIRC5, BLOC1S1, BMI1, BMP6, BRD4, BRIP1, BTRC, CARM1, CASP7, CASP8, CBX1, CBX5, CD3G, CDC6, CDH1, CDK7,
CDKN1A, CDKN2A, CFTR, CLDN5, CLEC2D, COL1A2, CPB2, CPM, CREBBP, CRYAA, CRYAB, CRYGD, CSF2RB, CSF3R, CTBP1, CTCF, CXCL12, CYBB, DBET, DGCR8, DHFR, DHX9, DKK1, DMC1, DNMT1,
DOT1L, DROSHA, DZIP3, EED, EEF1AKMT3, EEF2KMT, EGFR, EHMT1, EHMT2, ELN, EOMES, EP300, EPB41, EPOR, ERBB2, ESR1, ETFB, ETFBKMT, ETV1, EZH2, F13A1, F2, FAAH, FANCD2, FBXL4,
FCGR2C, FDFT1, FGB, FGF23, FGFR3, FGG, FLI1, FLT1, FMR1, FOLH1, FOXA1, FSHMD1A, GABRA1, GABRB2, GABRG2, GBA1, GLI2, GNAT2, GZMB, H1-4, H2AC20, H2AX, H2AZ1, H2BC21, H3-3A,
H3-4, H3C14, H3C15, H4C16, HBA2, HCFC1, HDAC1, HDAC3, HDAC4, HDAC6, HIF1A, HLA-A, HLA-B, HLA-DRA, HLCS, HMGN2, HNRNPL, HOXD9, HSD11B2, HSPA8, HSPB1, HTN3, HTT, IDH1, IDS,
IL17RD, IL24, IRF7, IRF8, ITCH, KAT2A, KAT2B, KAT5, KAT6B, KAT7, KAT8, KCNB1, KCNJ11, KCNQ1OT1, KDM1A, KDM2A, KDM4A, KDM4C, KDM5A, KDM5B, KDM5C, KDM5D, KDM6A, KDM6B, KLF10,
KLF4, KLK12, KMT2A, KMT2B, KMT2C, KMT2D, KMT5A, KMT5AP1, KMT5C, KNG1, KRAS, KRT83, L3MBTL1, L3MBTL2, LDLR, LGALS3, LIG4, LRP1, LRPAP1, LRSAM1, LRWD1, MAP3K11, MAP3K7, MAPK6, MAPK8IP1,
MAPT, MAVS, MCL1, MEF2D, MEN1, METTL21A, MICB, MLLT10, MSL2, MT-TK, MYC, NAA50, NADK2, NCOA6, NCOR1, NEDD8, NEU2, NEUROD1, NFKB1, NLRP3, NOG, NOL3, NPC1L1, NR1H4, NR1I3,
NR2C2, NSD1, NSD2, ODC1, OGT, OXSR1, P2RY12, PARK7, PARP1, PARP2, PBRM1, PCGF6, PCLAF, PCNA, PGD, PHF8, PIAS1, PICALM, PIP5K1C, PITX2, PKLR, PLAT, PLAU, PLG, PML,
POLR2A, PPARGC1B, PRDM2, PRDM9, PRDX4, PRF1, PRKN, PRNP, PROC, PROCR, PROM1, PSG5, PSIP1, PYGO1, PYGO2, RAD18, RARA, RASSF1, RB1, RCHY1, RELA, RELB, RNF126, RNF20, RUNX1,
RUVBL2, SCML2, SCN5A, SEC24C, SELPLG, SERPINC1, SETD2, SETD6, SETD7, SETDB1, SGK1, SHMT1, SIRT1, SIRT2, SIRT5, SIRT6, SKP1, SLC12A1, SLC25A4, SLC2A5, SLC4A1, SLC5A2, SLC6A5, SMAD3, SMAD4,
SMYD2, SNCA, SP1, SPI1, SQSTM1, SS18, STIM1, STIM2, STK11, SUB1, SUMO1, SUMO2, SUV39H1, TCERG1, TCF3, TGFB1, TGM2, THBD, THRA, TNF, TNFRSF11B, TOP2B, TP53, TP53BP1, TP73,
TRAF6, TRDMT1, TRIM25, TRIM29, TRIM33, TSG101, TSHR, TUBA1A, TYMS, UBE2A, UBE2N, UBQLN1, UBR3, UCP2, UGDH, UHRF1, USP25, USP9X, UTY, VCP, VCPKMT, WDR5, WNK1, WRNIP1, YARS1,
ZBTB16, ZBTB7A, ZIC3, ZNF76

Gene set: lysine
